Organism: Rattus norvegicus
Source: Gene Ontology annotations
Aspect: molecular function
Evidence codes: IEA electronic annotation; ISO sequence orthology

Genes annotated directly (1):
- Fa2h (fatty acid 2-hydroxylase): enables, IEA; ISO

GO term: 4-hydroxysphinganine ceramide fatty acyl 2-hydroxylase activity
Catalysis of the reaction: an N-(1,2 saturated acyl)-(4R)-hydroxysphinganine + 2 Fe(II)-[cytochrome b5] + 2 H+ + O2 = an N-(2R-hydroxyacyl)-4R-hydroxysphinganine + 2 Fe(III)-[cytochrome b5] + H2O.
Identifier: GO:0120521
Parent terms: is a fatty acid 2-hydroxylase activity
